# Cytotoxic CD8 T cell, Peripheral blood

Organism: Homo sapiens
Source: CellMarker 2.0
Tissue: Peripheral blood
Condition: normal

Marker genes (1):
- GZMB (granzyme B): experiment (PMID 34385315)

Papers: Effects of sex and aging on the immune cell landscape as assessed by single-cell transcriptomic analysis. Proceedings of the National Academy of Sciences of the United States of America 2021 (PMID 34385315)
